Organism: Danio rerio
Source: ZFIN single-gene phenotypes, by affected structure or process
Aspect: biological process

Genes whose perturbation gives this phenotype (8):
- aldh1a2 (aldehyde dehydrogenase 1 family, member A2): (process quality) aldh1a2<i26/i26> ZDB-PUB-011002-4
- exosc3 (exosome component 3): (disrupted) rw0Tg + MO1-exosc3 ZDB-PUB-160520-7
- exosc8 (exosome component 8): (disrupted) rw0Tg + MO2-exosc8 ZDB-PUB-160520-7
- hnf1ba (HNF1 homeobox Ba): (disrupted) hnf1ba<hi2169Tg/hi2169Tg> ZDB-PUB-070614-8
- rbm7 (RNA binding motif protein 7): (disrupted) rw0Tg + MO1-rbm7 ZDB-PUB-160520-7
- rfng (RFNG O-fucosylpeptide 3-beta-N-acetylglucosaminyltransferase): (delayed) WT + MO1-rfng + MO2-rfng ZDB-PUB-050125-4
- tcf7l1b (transcription factor 7 like 1b): (delayed) WT + MO1-tcf7l1b ZDB-PUB-050125-4
- wnt1 (wingless-type MMTV integration site family, member 1): (delayed) WT + MO1-wnt1 ZDB-PUB-050125-4

Further genes annotated to more specific terms (16):
arl13b, roraa, dab1a, atp13a2, cep290, reln, nrg1, hoxb1b, disc1, atoh1c, klf8, apc, atxn7, vldlr, met, egr2b

Phenotype: hindbrain morphogenesis
The process in which the anatomical structure of the hindbrain is generated and organized. The hindbrain is the region consisting of the medulla, pons and cerebellum. Areas of the hindbrain control motor and autonomic functions.
Identifier: GO:0021575
Parent terms: is a anatomical structure morphogenesis; part of hindbrain development
Child terms with annotated genes: hindbrain formation (1); hindbrain structural organization (4); cerebellum morphogenesis (17)
